# Naive T cell, Bone marrow

Organism: Homo sapiens
Source: CellMarker 2.0
Tissue: Bone marrow
Condition: normal

Marker genes (3):
- CCR7 (C-C motif chemokine receptor 7): experiment (PMID 23044634)
- CD45RO: experiment (PMID 23044634)
- CCR5 (C-C motif chemokine receptor 5): experiment (PMID 23044634)

Cell Ontology: CL:0000898
Papers: RchyOptimyx: cellular hierarchy optimization for flow cytometry. Cytometry. Part A : the journal of the International Society for Analytical 2012 (PMID 23044634)
